# GSC (goosecoid homeobox)

Organism: Homo sapiens
Source: ChEA3 tissue library, urinary
Content: genes co-expressed with the factor in samples of this tissue

Co-expressed genes (300):
NKX2-2, C1QL2, GRP, AC073135.3, FRG2FP, RP13-16H11.9, RP13-77O11.8, SSX15P, OR4E2, NEUROD6, PRAC1, KRT40, RP11-552J9.9, RP11-552J9.11, SPPL2C, LMX1A, PCDH8, SLC18A3, KCNK18, VAX1, PAX7, LOXHD1, ADGRA1, OR4E1, ARX,
TMEM114, UGT3A2, AMER2, ADRA1D, ADARB2, STMN4, SPHKAP, FRG2C, SOX1, SHISA7, SERTM1, CTC-327F10.1, TPTE2, GSTM3P1, NEU4, CYP26B1, FFAR3, KRTAP4-11, MLC1, TMEM215, EGR4, SSX19P, DRD2, TRMT9B, STEAP1,
ACTN2, DKK2, GOT1L1, RP13-34L8.7, SSX6P, JAKMIP2, RP11-728L1.1, KRTAP10-6, ARPP21, ANKRD18DP, PGLYRP2, AIFM1P1, RP11-552J9.12, LINGO1, ISM2, GABRD, SHANK1, KRTAP10-13P, KRTAP21-1, REEP1, CTB-16J4.1, BDP1, CHAT, NR0B1, RP11-38O23.7,
BRINP2, SYN1, SCN1A, DLG2, RP11-344N17.12, RP11-552J9.1, NKX6-1, MYOM2, KRTAP10-8, ALX4, RP11-159H10.1, NSUN6, KB-288A10.19, RP11-369K16.1, AKAP7, SLCO5A1, SSX8P, XG, PCDHB3, GPR142, KDSR, IGHV3-71, GAL3ST2, CTD-2197M16.1, LIPI,
RP11-185O21.1, KSR1, PRKCB, PCDHA3, MARK2P11, GPR42, TRAV1-2, TSPY20P, VN1R96P, KMO, NPW, HAP1, OR7E156P, SEPTIN5, ENPP1, TRAPPC2P7, RP11-157B13.13, RP11-157B13.3, XAGE1B, SCG2, PCDHB16, STEAP2, XAGE1A, SYT4, ADGRG2,
LONRF1, SSX9P, CSPG5, ARC, TCERG1L, CCDC171, PCDHA2, GDAP1, NPY, TAFA5, RP11-552E4.3, CRHR1, CHN2, WDR70, KRTAP4-12, PCSK2, PNMA3, NRN1, SHTN1, RP11-69M1.1, CDH23, CLVS2, AP4B1, TSHZ3, RP11-361A23.1,
ABRAXAS1, RPL7AP64, IGLV2-5, SSX11P, CALCB, AGAP12P, KRTAP10-7, PUDPP2, TOX2, TSPAN8, IGSF21, OLFM2, STEAP3, KRTAP12-4, CLEC11A, GRM2, MCF2, NDST4, SSX3, BTBD17, RTP5, GFRA2, ADRB3, GP1BB, AC073135.2,
RCN3, JPH1, LMO2, TENT5A, KRTAP10-10, MUPP, RPS3AP35, TSPEAR, RP11-344N17.15, TRAV6, SLC24A3, MAPT, ITM2A, ARHGEF6, DPF3, GYG2, ZNF276, RP11-13A1.2, FRMPD2B, CDRT15P5, SEZ6L, STRCP1, U82670.9, HOXD13, IGLON5,
FOXI3, TMPRSS9, ECE2, FAM238B, PCDH17, CCER2, TBC1D15, CGREF1, SLC35F3, KRTAP12-2, SLITRK1, RIPOR3, LRRC4C, RP11-949J7.8, SEC31B, DAB1, TMEM59L, PCDHA8, CARMIL3, DOC2GP, USP9YP2, PCDHGB2, MTND2P20, OSGEP, LMLN,
C22orf15, CLEC4F, HELQ, MACROH2A2, KRTAP10-5, KRTAP4-8, CACNA1B, CRISPLD1, PHAX, RCOR1, VDAC1P9, SLC16A11, GRM8, NPAS4, PCDHGA12, HOXC11, APBB3, MMP17, STARD13, NCKAP1L, OR7E104P, CCK, EVX2, WSB1, KRTAP4-7,
KRTAP10-11, POU3F2, TPTE2P1, ASGR1, CTC-523E23.10, PCDHB4, ERFE, BCL11B, KCNAB3, OR2L5, ANKRD26P3, KRTAP10-12, NPY1R, SNX3P1X, KRTAP10-3, ZNF177, ADAMTS10, TRAV3, UNC5A, GLG1, ZC3H13, SFTPA3P, DUX4L46, RP11-5A19.5, FAM90A20,
ARHGAP17, CH17-64J14.4, PAX3, CPB2, ADRB1, GRIK3, TSPYL2, TLE2, DNAJC12, PLPP6, OR10G1P, HMCN1, RP11-342F17.1, FNBP1, BRSK2, AC104073.1, RP11-82O2.2, ASIC2, FCGRT, RBM11, CEACAM21, USP32P1, IGKV1D-33, PAX1, KRTAP12-3
